Disease: genetic disease (part 2 of 9)
Species: Homo sapiens
Database: Rat Genome Database disease ontology annotations
Description: A disease that has material basis in genetic variations in the human genome.
Identifier: DOID:630
Synonyms: genetic diseases; Genetic Disorder; genetic disorders; Hereditary Disease; Hereditary Diseases; HEREDITARY DISORDER
Parent terms: is a Congenital, Hereditary, and Neonatal Diseases and Abnormalities
Child terms with annotated genes: desquamative interstitial pneumonia (1); monogenic disease (4924); hereditary lymphedema (20); telomere biology disorder (1); progressive familial intrahepatic cholestasis (14); chromosomal disease (394); adrenocorticotropic hormone deficiency (2); familial hypertrophic cardiomyopathy (96); polygenic disease (148); Cenani-Lenz syndactyly syndrome (1); advanced sleep phase syndrome 3 (1); age related macular degeneration 8 (1); frontotemporal dementia and/or amyotrophic lateral sclerosis 3 (1); frontotemporal dementia and/or amyotrophic lateral sclerosis 4 (2); atrial heart septal defect 3 (1); atrial heart septal defect 4 (1); cataract 27 (2); brachydactyly type B1 (1); brachydactyly type E1 (2); brachydactyly type B2 (1); brachydactyly type E2 (1); brachydactyly type A1C (1); brachydactyly type A1D (1); thalassemia (147); primary hypertrophic osteoarthropathy (3); Marfan syndrome (100); Kallmann syndrome (12); inherited metabolic disorder (3021); BOCKENHEIMER SYNDROME (1); Nervous System Heredodegenerative Disorders (1214); Familial Dysalbuminemic Hyperthyroxinemia (1); Hereditary Eye Diseases (639); Aquaporin 1 Deficiency (1); Familial Hemophagocytic Lymphohistiocytoses (9); Familial Mixed Cryoglobulinemia (1); Sacral Agenesis with Vertebral Anomalies (1); Laminopathies (50); Congenital Hepatic Fibrosis (5); Nonimmune Chronic Idiopathic Neutropenia, Adult (2); Hereditary Neoplastic Syndromes (617); Genetic Skin Diseases (737); Familial Cirrhosis (1); Dwarfism (858); Congenital Pain Insensitivity (21)
Further genes annotated only to more specific terms: 3870
Evidence codes: EXP inferred from experiment; IAGP association of genotype and phenotype; ISO sequence orthology

Genes annotated directly, continued:
- CC2D1A: IAGP from ClinVar; IAGP from ClinVar PMID:16033914; IAGP from ClinVar PMID:25741868; 3 more
- TCF7L2: IAGP from ClinVar; IAGP from ClinVar PMID:34003604
- ACAD9: IAGP from ClinVar; IAGP from ClinVar PMID:21057504; IAGP from ClinVar PMID:25741868; 1 more
- CACNA1S: IAGP from ClinVar; IAGP from ClinVar PMID:10639629; IAGP from ClinVar PMID:11260227; 6 more
- PEPD: IAGP from ClinVar; IAGP from ClinVar PMID:25741868; IAGP from ClinVar PMID:28492532
- LRSAM1: IAGP from ClinVar; IAGP from ClinVar PMID:17576681; IAGP from ClinVar PMID:20865121; 3 more
- QRSL1: IAGP from ClinVar; IAGP from ClinVar PMID:28492532
- SH3BP2: IAGP from ClinVar; IAGP from ClinVar PMID:25741868; IAGP from ClinVar PMID:28492532
- IL7R: IAGP from ClinVar; IAGP from ClinVar PMID:25741868; IAGP from ClinVar PMID:28492532
- MPDZ: IAGP from ClinVar; IAGP from ClinVar PMID:16199547; IAGP from ClinVar PMID:25741868; 1 more
- NPHS1: IAGP from ClinVar; IAGP from ClinVar PMID:25741868; IAGP from ClinVar PMID:28492532; 1 more
- ANTXR1 (ANTXR cell adhesion molecule 1): IAGP from ClinVar; IAGP from ClinVar PMID:25741868; IAGP from ClinVar PMID:28492532; 1 more
- NPC2: IAGP from ClinVar; IAGP from ClinVar PMID:24386122; IAGP from ClinVar PMID:25741868; 1 more
- ALDH3A2 (aldehyde dehydrogenase 3 family member A2): IAGP from ClinVar; IAGP from ClinVar PMID:28492532
- ADARB1: IAGP from ClinVar; IAGP from ClinVar PMID:25741868
- CYB5R3: IAGP from ClinVar; IAGP from ClinVar PMID:25741868; IAGP from ClinVar PMID:28492532; 1 more
- TGDS: IAGP from ClinVar; IAGP from ClinVar PMID:25480037; IAGP from ClinVar PMID:25741868; 1 more
- LRPPRC: IAGP from ClinVar; IAGP from ClinVar PMID:17576681; IAGP from ClinVar PMID:25741868; 1 more
- TSEN54: IAGP from ClinVar; IAGP from ClinVar PMID:18711368; IAGP from ClinVar PMID:25741868; 2 more
- FNIP1 (folliculin interacting protein 1): IAGP from ClinVar; IAGP from ClinVar PMID:28492532
- PTDSS1: IAGP from ClinVar; IAGP from ClinVar PMID:28492532
- PGM3: IAGP from ClinVar; IAGP from ClinVar PMID:25741868
- MYO6: IAGP from ClinVar; IAGP from ClinVar PMID:18212818; IAGP from ClinVar PMID:23990876; 3 more
- SLC1A4: IAGP from ClinVar; IAGP from ClinVar PMID:25741868; IAGP from ClinVar PMID:27193218; 1 more
- PIK3CA: IAGP from ClinVar; IAGP from ClinVar PMID:15930273; IAGP from ClinVar PMID:17363507; 8 more
- PIK3CD (phosphatidylinositol-4,5-bisphosphate 3-kinase catalytic subunit delta): IAGP from ClinVar; IAGP from ClinVar PMID:25741868; IAGP from ClinVar PMID:28492532
- AP4E1: IAGP from ClinVar; IAGP from ClinVar PMID:28492532
- SETD1A: IAGP from ClinVar; IAGP from ClinVar PMID:25741868
- LFNG (LFNG O-fucosylpeptide 3-beta-N-acetylglucosaminyltransferase): IAGP from ClinVar; IAGP from ClinVar PMID:28492532
- TUSC3: IAGP from ClinVar; IAGP from ClinVar PMID:18455129; IAGP from ClinVar PMID:25741868; 1 more
- NLGN3: IAGP from ClinVar; IAGP from ClinVar PMID:23849776
- PJVK: IAGP from ClinVar; IAGP from ClinVar PMID:25741868; IAGP from ClinVar PMID:28492532; 1 more
- LGI1: IAGP from ClinVar; IAGP from ClinVar PMID:15079011; IAGP from ClinVar PMID:15660777; 2 more
- COA8: IAGP from ClinVar; IAGP from ClinVar PMID:25175347; IAGP from ClinVar PMID:28492532
- COPB2: IAGP from ClinVar; IAGP from ClinVar PMID:28492532
- TRPM6: IAGP from ClinVar; IAGP from ClinVar PMID:25741868; IAGP from ClinVar PMID:28492532
- HADHB: IAGP from ClinVar; IAGP from ClinVar PMID:17576681; IAGP from ClinVar PMID:25741868; 1 more
- SFTPA2: IAGP from ClinVar; IAGP from ClinVar PMID:25553246
- RTN4IP1: IAGP from ClinVar; IAGP from ClinVar PMID:25741868; IAGP from ClinVar PMID:28492532
- PUS7: IAGP from ClinVar; IAGP from ClinVar PMID:25741868
- EPS8: IAGP from ClinVar; IAGP from ClinVar PMID:24033266; IAGP from ClinVar PMID:25741868; 1 more
- KATNB1: IAGP from ClinVar; IAGP from ClinVar PMID:25741868; IAGP from ClinVar PMID:28492532
- PEX14: IAGP from ClinVar; IAGP from ClinVar PMID:25741868; IAGP from ClinVar PMID:28492532
- EARS2 (glutamyl-tRNA synthetase 2, mitochondrial): IAGP from ClinVar; IAGP from ClinVar PMID:28492532
- SIX3: IAGP from ClinVar; IAGP from ClinVar PMID:16323008; IAGP from ClinVar PMID:28492532
- PKDCC: IAGP from ClinVar; IAGP from ClinVar PMID:28492532
- GABRB3: IAGP from ClinVar; IAGP from ClinVar PMID:17576681; IAGP from ClinVar PMID:18514161; 8 more
- BRSK2: IAGP from ClinVar; IAGP from ClinVar PMID:25741868; IAGP from ClinVar PMID:28518168
- ZNF292: IAGP from ClinVar; IAGP from ClinVar PMID:25741868
- TRIP11: IAGP from ClinVar; IAGP from ClinVar PMID:25741868; IAGP from ClinVar PMID:28492532
- FGA: IAGP from ClinVar; IAGP from ClinVar PMID:25741868
- DLG3: IAGP from ClinVar; IAGP from ClinVar PMID:25741868
- GLI3: IAGP from ClinVar; IAGP from ClinVar PMID:18000979; IAGP from ClinVar PMID:24736735; 2 more
- SLC39A4: IAGP from ClinVar; IAGP from ClinVar PMID:25741868
- TIA1: IAGP from ClinVar; IAGP from ClinVar PMID:28492532
- ALPL: IAGP from ClinVar; IAGP from ClinVar PMID:10332035; IAGP from ClinVar PMID:10679946; 4 more
- PPP1R13L: IAGP from ClinVar; IAGP from ClinVar PMID:25741868
- PIBF1: IAGP from ClinVar; IAGP from ClinVar PMID:25741868; IAGP from ClinVar PMID:28492532
- MAP2K1: IAGP from ClinVar PMID:18456719
- POLR3A: IAGP from ClinVar; IAGP from ClinVar PMID:21855841; IAGP from ClinVar PMID:25339210; 3 more
- ZSWIM6: IAGP from ClinVar; IAGP from ClinVar PMID:25741868; IAGP from ClinVar PMID:28492532
- PMP22: IAGP from ClinVar; IAGP from ClinVar PMID:10078969; IAGP from ClinVar PMID:10399754; 5 more
- VPS45: IAGP from ClinVar; IAGP from ClinVar PMID:28492532
- GNB1: IAGP from ClinVar; IAGP from ClinVar PMID:19344873; IAGP from ClinVar PMID:25741868; 2 more
- NT5C2: IAGP from ClinVar; IAGP from ClinVar PMID:28492532
- TMTC3: IAGP from ClinVar; IAGP from ClinVar PMID:28492532
- VSX1: IAGP from ClinVar; IAGP from ClinVar PMID:28492532
- NEK9: IAGP from ClinVar; IAGP from ClinVar PMID:25741868; IAGP from ClinVar PMID:31131953
- GRHL2: IAGP from ClinVar; IAGP from ClinVar PMID:24033266; IAGP from ClinVar PMID:28492532
- AMHR2 (anti-Mullerian hormone receptor type 2): IAGP from ClinVar; IAGP from ClinVar PMID:28492532
- NYX: IAGP from ClinVar; IAGP from ClinVar PMID:28492532
- HSD11B2: IAGP from ClinVar; IAGP from ClinVar PMID:25741868; IAGP from ClinVar PMID:28492532
- MAN2B1: IAGP from ClinVar; IAGP from ClinVar PMID:15035660; IAGP from ClinVar PMID:16199547; 3 more
- SIK1: IAGP from ClinVar; IAGP from ClinVar PMID:15511237; IAGP from ClinVar PMID:25741868; 2 more
- ZAP70: IAGP from ClinVar; IAGP from ClinVar PMID:25741868; IAGP from ClinVar PMID:28492532
- RSPH3: IAGP from ClinVar; IAGP from ClinVar PMID:28492532
- CACNA1D: IAGP from ClinVar; IAGP from ClinVar PMID:16199547; IAGP from ClinVar PMID:17576681; 4 more
- OBSL1: IAGP from ClinVar; IAGP from ClinVar PMID:28492532
- UBE2A (ubiquitin conjugating enzyme E2 A): IAGP from ClinVar; IAGP from ClinVar PMID:25741868; IAGP from ClinVar PMID:28492532
- NIPAL4: IAGP from ClinVar; IAGP from ClinVar PMID:28492532
- AGL: IAGP from ClinVar; IAGP from ClinVar PMID:17576681; IAGP from ClinVar PMID:19299494; 2 more
- GP6: IAGP from ClinVar; IAGP from ClinVar PMID:28492532
- KIF1C: IAGP from ClinVar; IAGP from ClinVar PMID:25741868; IAGP from ClinVar PMID:28492532
- H1-4: IAGP from ClinVar; IAGP from ClinVar PMID:23945933; IAGP from ClinVar PMID:25741868
- ACOX1: IAGP from ClinVar; IAGP from ClinVar PMID:25741868; IAGP from ClinVar PMID:28492532
- GRM1 (glutamate metabotropic receptor 1): IAGP from ClinVar; IAGP from ClinVar PMID:28492532
- EDN1: IAGP from ClinVar; IAGP from ClinVar PMID:25741868; IAGP from ClinVar PMID:28492532
- KCNC3: IAGP from ClinVar; IAGP from ClinVar PMID:28492532
- NPHP4: IAGP from ClinVar; IAGP from ClinVar PMID:25741868; IAGP from ClinVar PMID:28492532
- TTC21B: IAGP from ClinVar; IAGP from ClinVar PMID:25741868; IAGP from ClinVar PMID:28492532; 1 more
- KMT2D: IAGP from ClinVar; IAGP from ClinVar PMID:11526114; IAGP from ClinVar PMID:12482968; 13 more
- DNAH5: IAGP from ClinVar PMID:11788826
- TAB2: IAGP from ClinVar; IAGP from ClinVar PMID:25741868; IAGP from ClinVar PMID:28492532
- TFRC: IAGP from ClinVar; IAGP from ClinVar PMID:28492532
- ANO5: IAGP from ClinVar; IAGP from ClinVar PMID:25741868; IAGP from ClinVar PMID:28492532
- MCM9: IAGP from ClinVar; IAGP from ClinVar PMID:25741868
- FHOD3: IAGP from ClinVar; IAGP from ClinVar PMID:25741868; IAGP from ClinVar PMID:28492532
- SFTPB: ISO PMID:15790974
- PYROXD1: IAGP from ClinVar; IAGP from ClinVar PMID:28492532
- GTPBP3: IAGP from ClinVar; IAGP from ClinVar PMID:16199547; IAGP from ClinVar PMID:25741868; 1 more
- PLVAP: IAGP from ClinVar; IAGP from ClinVar PMID:28492532
- MYT1L: IAGP from ClinVar; IAGP from ClinVar PMID:25741868
- WDR19: IAGP from ClinVar; IAGP from ClinVar PMID:23683095; IAGP from ClinVar PMID:25741868; 1 more
- SPAG1: IAGP from ClinVar PMID:25741868
- TP63: IAGP from ClinVar; IAGP from ClinVar PMID:10535733; IAGP from ClinVar PMID:25741868; 3 more
- MAGED2: IAGP from ClinVar; IAGP from ClinVar PMID:28492532
- TNFAIP3: IAGP from ClinVar; IAGP from ClinVar PMID:28492532
- MYO7A: IAGP from ClinVar; IAGP from ClinVar PMID:15300860; IAGP from ClinVar PMID:16470552; 3 more
- ECHS1: IAGP from ClinVar; IAGP from ClinVar PMID:25393721; IAGP from ClinVar PMID:25741868; 3 more
- HPD: IAGP from ClinVar; IAGP from ClinVar PMID:28492532
- RELN: IAGP from ClinVar; IAGP from ClinVar PMID:10973257; IAGP from ClinVar PMID:25741868; 2 more
- POGLUT1: IAGP from ClinVar; IAGP from ClinVar PMID:25741868; IAGP from ClinVar PMID:28492532
- MED13L: IAGP from ClinVar; IAGP from ClinVar PMID:12738880; IAGP from ClinVar PMID:14638541; 2 more
- RETREG1: IAGP from ClinVar; IAGP from ClinVar PMID:25741868; IAGP from ClinVar PMID:28492532
- EP300: IAGP from ClinVar; IAGP from ClinVar PMID:17576681; IAGP from ClinVar PMID:25741868; 1 more
- SLC17A5: IAGP from ClinVar; IAGP from ClinVar PMID:24767253; IAGP from ClinVar PMID:25741868; 1 more
- SEC23B: IAGP from ClinVar; IAGP from ClinVar PMID:25741868; IAGP from ClinVar PMID:28492532
- PQBP1: IAGP from ClinVar; IAGP from ClinVar PMID:21267006; IAGP from ClinVar PMID:25741868; 1 more
- ITGA8: IAGP from ClinVar; IAGP from ClinVar PMID:28492532
- APP: IAGP from ClinVar; IAGP from ClinVar PMID:24825865; IAGP from ClinVar PMID:28492532
- SPARC: IAGP from ClinVar; IAGP from ClinVar PMID:25741868; IAGP from ClinVar PMID:28492532
- SF3B4: IAGP from ClinVar; IAGP from ClinVar PMID:25741868; IAGP from ClinVar PMID:28492532
- ABCC6 (ATP binding cassette subfamily C member 6): IAGP from ClinVar; IAGP from ClinVar PMID:25741868; IAGP from ClinVar PMID:28492532
- EGR2: IAGP from ClinVar; IAGP from ClinVar PMID:10762521; IAGP from ClinVar PMID:25741868; 1 more
- LRRK1: IAGP from ClinVar; IAGP from ClinVar PMID:28492532
- HMBS: IAGP from ClinVar; IAGP from ClinVar PMID:26795593; IAGP from ClinVar PMID:28492532
- H6PD: IAGP from ClinVar; IAGP from ClinVar PMID:25741868; IAGP from ClinVar PMID:28492532
- RPUSD3: IAGP from ClinVar PMID:25356970
- OCA2: IAGP from ClinVar; IAGP from ClinVar PMID:10649493; IAGP from ClinVar PMID:10671067; 8 more
- CACNA1H: IAGP from ClinVar; IAGP from ClinVar PMID:25741868; IAGP from ClinVar PMID:26467025; 1 more
- KCNN2: IAGP from ClinVar; IAGP from ClinVar PMID:28917524; IAGP from ClinVar PMID:33242881
- COL9A1: IAGP from ClinVar; IAGP from ClinVar PMID:16199547; IAGP from ClinVar PMID:25741868; 1 more
- ZMYND11: IAGP from ClinVar; IAGP from ClinVar PMID:25217958; IAGP from ClinVar PMID:25281490; 2 more
- LIFR: IAGP from ClinVar; IAGP from ClinVar PMID:25741868; IAGP from ClinVar PMID:28492532
- PDZD7: IAGP from ClinVar; IAGP from ClinVar PMID:20440071; IAGP from ClinVar PMID:24033266; 2 more
- CHST3: IAGP from ClinVar; IAGP from ClinVar PMID:25741868; IAGP from ClinVar PMID:28492532
- PURA: IAGP from ClinVar; IAGP from ClinVar PMID:12818205; IAGP from ClinVar PMID:19846792; 5 more
- ARL6: IAGP from ClinVar; IAGP from ClinVar PMID:25741868; IAGP from ClinVar PMID:28492532
- RTTN: IAGP from ClinVar; IAGP from ClinVar PMID:22939636; IAGP from ClinVar PMID:25741868; 1 more
- PRKCSH: IAGP from ClinVar; IAGP from ClinVar PMID:25741868; IAGP from ClinVar PMID:28492532
- TSPAN12: IAGP from ClinVar; IAGP from ClinVar PMID:28492532
- MYORG: IAGP from ClinVar; IAGP from ClinVar PMID:25741868
- ANO6: IAGP from ClinVar; IAGP from ClinVar PMID:28492532
- PCLO: IAGP from ClinVar; IAGP from ClinVar PMID:28492532
- TCF20: IAGP from ClinVar; IAGP from ClinVar PMID:25741868; IAGP from ClinVar PMID:28492532
- TBL1XR1: IAGP from ClinVar; IAGP from ClinVar PMID:16893456; IAGP from ClinVar PMID:25102098; 5 more
- TTC7A: IAGP from ClinVar; IAGP from ClinVar PMID:25741868; IAGP from ClinVar PMID:28492532
- RECQL4 (RecQ like helicase 4): IAGP from ClinVar; IAGP from ClinVar PMID:10319867; IAGP from ClinVar PMID:24728327; 2 more
- GPD1: IAGP from ClinVar; IAGP from ClinVar PMID:25954003; IAGP from ClinVar PMID:28492532
- SH2D1A: IAGP from ClinVar; IAGP from ClinVar PMID:25741868; IAGP from ClinVar PMID:28492532
- CPLX1 (complexin 1): IAGP from ClinVar; IAGP from ClinVar PMID:28492532
- CDC42BPB: IAGP from ClinVar; IAGP from ClinVar PMID:25741868
- TRAPPC12: IAGP from ClinVar; IAGP from ClinVar PMID:25741868; IAGP from ClinVar PMID:28492532
- MEIS2: IAGP from ClinVar; IAGP from ClinVar PMID:25741868
- C7: IAGP from ClinVar; IAGP from ClinVar PMID:16771861; IAGP from ClinVar PMID:25741868; 1 more
- GUCY2C: IAGP from ClinVar; IAGP from ClinVar PMID:25741868; IAGP from ClinVar PMID:28492532
- CYP7B1: IAGP from ClinVar; IAGP from ClinVar PMID:19363635
- TBC1D20: IAGP from ClinVar; IAGP from ClinVar PMID:25741868; IAGP from ClinVar PMID:28492532
- MICU1: IAGP from ClinVar; IAGP from ClinVar PMID:24336167; IAGP from ClinVar PMID:28492532
- HARS1: IAGP from ClinVar PMID:28492532
- LRIT3: IAGP from ClinVar; IAGP from ClinVar PMID:28492532
- CLP1 (cleavage factor polyribonucleotide kinase subunit 1): IAGP from ClinVar; IAGP from ClinVar PMID:28492532
- COG4: IAGP from ClinVar; IAGP from ClinVar PMID:25741868; IAGP from ClinVar PMID:28492532
- DHDDS: IAGP from ClinVar; IAGP from ClinVar PMID:28492532; IAGP from ClinVar PMID:29100083
- HSPD1: IAGP from ClinVar; IAGP from ClinVar PMID:25741868
- FANCF: IAGP from ClinVar; IAGP from ClinVar PMID:25741868; IAGP from ClinVar PMID:28492532
- PRPF31: IAGP from ClinVar; IAGP from ClinVar PMID:28492532
- FZD4: IAGP from ClinVar; IAGP from ClinVar PMID:28492532
- PKLR: IAGP from ClinVar; IAGP from ClinVar PMID:10087985; IAGP from ClinVar PMID:28492532
- CC2D2A: IAGP from ClinVar; IAGP from ClinVar PMID:17576681; IAGP from ClinVar PMID:18950740; 4 more
- TARDBP: IAGP from ClinVar; IAGP from ClinVar PMID:18309045; IAGP from ClinVar PMID:18372902; 4 more
- TRIP12: IAGP from ClinVar; IAGP from ClinVar PMID:25741868; IAGP from ClinVar PMID:28492532; 1 more
- ABHD12: IAGP from ClinVar; IAGP from ClinVar PMID:25741868; IAGP from ClinVar PMID:28492532
- SLC26A5: IAGP from ClinVar; IAGP from ClinVar PMID:25741868; IAGP from ClinVar PMID:28492532
- C1S: IAGP from ClinVar; IAGP from ClinVar PMID:28492532
- LTBP3: IAGP from ClinVar; IAGP from ClinVar PMID:25741868; IAGP from ClinVar PMID:28492532
- CFI: IAGP from ClinVar; IAGP from ClinVar PMID:18374984; IAGP from ClinVar PMID:25741868; 1 more
- ATXN7: IAGP from ClinVar; IAGP from ClinVar PMID:25741868
- LAMB3: IAGP from ClinVar; IAGP from ClinVar PMID:25741868; IAGP from ClinVar PMID:28492532
- DDHD1: IAGP from ClinVar; IAGP from ClinVar PMID:25741868; IAGP from ClinVar PMID:28492532
- CCND2: IAGP from ClinVar; IAGP from ClinVar PMID:24705253
- CRYBB3: IAGP from ClinVar; IAGP from ClinVar PMID:28492532
- CAMK2B: IAGP from ClinVar; IAGP from ClinVar PMID:28492532; IAGP from ClinVar PMID:29100089
- CRELD1: IAGP from ClinVar; IAGP from ClinVar PMID:25741868; IAGP from ClinVar PMID:28492532; 1 more
- SEMA6B (semaphorin 6B): IAGP from ClinVar; IAGP from ClinVar PMID:25741868
- TMEM237: IAGP from ClinVar; IAGP from ClinVar PMID:25741868; IAGP from ClinVar PMID:28492532
- BNC2: IAGP from ClinVar; IAGP from ClinVar PMID:28492532
- TUBB4A: IAGP from ClinVar; IAGP from ClinVar PMID:22791712; IAGP from ClinVar PMID:34514881
- PANK2: IAGP from ClinVar; IAGP from ClinVar PMID:23634310; IAGP from ClinVar PMID:25741868; 1 more
- PAX2: IAGP from ClinVar; IAGP from ClinVar PMID:21380624; IAGP from ClinVar PMID:25741868; 2 more
- RNASEH2A: IAGP from ClinVar; IAGP from ClinVar PMID:25741868; IAGP from ClinVar PMID:28492532
- SLC34A2: IAGP from ClinVar; IAGP from ClinVar PMID:28492532
- USP27X: IAGP from ClinVar; IAGP from ClinVar PMID:25741868
- TANC2: IAGP from ClinVar; IAGP from ClinVar PMID:25741868; IAGP from ClinVar PMID:25954003; 1 more
- POLR1D: IAGP from ClinVar; IAGP from ClinVar PMID:28492532
- ENAM: IAGP from ClinVar; IAGP from ClinVar PMID:14684688
- PYCR1: IAGP from ClinVar; IAGP from ClinVar PMID:16233902; IAGP from ClinVar PMID:19576563; 3 more
- ALX4: IAGP from ClinVar; IAGP from ClinVar PMID:19692347; IAGP from ClinVar PMID:28492532
- NRIP1: IAGP from ClinVar; IAGP from ClinVar PMID:25741868; IAGP from ClinVar PMID:28492532
- ABCC8: IAGP from ClinVar; IAGP from ClinVar PMID:16186397; IAGP from ClinVar PMID:16613899; 6 more
- BCS1L (BCS1 ubiquinol-cytochrome c reductase complex chaperone): IAGP from ClinVar; IAGP from ClinVar PMID:11528392; IAGP from ClinVar PMID:25741868; 1 more
- ABCD4: IAGP from ClinVar; IAGP from ClinVar PMID:25741868; IAGP from ClinVar PMID:28492532
- GIPC3 (GIPC PDZ domain containing family member 3): IAGP from ClinVar; IAGP from ClinVar PMID:24033266; IAGP from ClinVar PMID:28492532; 1 more
- WNT10A: IAGP from ClinVar; IAGP from ClinVar PMID:22581971; IAGP from ClinVar PMID:28492532
- RDX: IAGP from ClinVar; IAGP from ClinVar PMID:24033266; IAGP from ClinVar PMID:28492532
- KISS1R: IAGP from ClinVar; IAGP from ClinVar PMID:25741868; IAGP from ClinVar PMID:28492532
- CTH: IAGP from ClinVar; IAGP from ClinVar PMID:25741868
- ANXA11: IAGP from ClinVar; IAGP from ClinVar PMID:25741868; IAGP from ClinVar PMID:28469040; 1 more
- SMARCB1: IAGP from ClinVar PMID:22726846
- PRF1: IAGP from ClinVar; IAGP from ClinVar PMID:19484379; IAGP from ClinVar PMID:23160464; 2 more
- HMX1: IAGP from ClinVar; IAGP from ClinVar PMID:28492532
- ZBTB20: IAGP from ClinVar; IAGP from ClinVar PMID:10940247; IAGP from ClinVar PMID:25017102; 2 more
- TBC1D1 (TBC1 domain family member 1): IAGP from ClinVar; IAGP from ClinVar PMID:25741868; IAGP from ClinVar PMID:28492532
- AMN: IAGP from ClinVar; IAGP from ClinVar PMID:25741868; IAGP from ClinVar PMID:28492532
- DEAF1: IAGP from ClinVar; IAGP from ClinVar PMID:24668509; IAGP from ClinVar PMID:24726472; 3 more
- GFER: IAGP from ClinVar; IAGP from ClinVar PMID:19409522; IAGP from ClinVar PMID:25741868; 1 more
- RFX6: IAGP from ClinVar; IAGP from ClinVar PMID:25741868; IAGP from ClinVar PMID:28492532
- WRN: IAGP from ClinVar; IAGP from ClinVar PMID:25741868; IAGP from ClinVar PMID:28492532
- TALDO1: IAGP from ClinVar; IAGP from ClinVar PMID:25741868; IAGP from ClinVar PMID:28492532
- MTOR: IAGP from ClinVar; IAGP from ClinVar PMID:17360675; IAGP from ClinVar PMID:23636326; 2 more
- APC2: IAGP from ClinVar; IAGP from ClinVar PMID:25189415; IAGP from ClinVar PMID:25741868; 1 more
- RNF168: IAGP from ClinVar; IAGP from ClinVar PMID:28492532
- MECP2: IAGP from ClinVar; IAGP from ClinVar PMID:10508514; IAGP from ClinVar PMID:10577905; 28 more
- ACTG2: IAGP from ClinVar; IAGP from ClinVar PMID:24337657
- DCLRE1C: IAGP from ClinVar; IAGP from ClinVar PMID:25741868; IAGP from ClinVar PMID:28492532
- SMOC1 (SPARC related modular calcium binding 1): IAGP from ClinVar; IAGP from ClinVar PMID:28492532
- TMPRSS3: IAGP from ClinVar; IAGP from ClinVar PMID:24033266; IAGP from ClinVar PMID:28492532
- PROP1: IAGP from ClinVar; IAGP from ClinVar PMID:25741868
- WDR62: IAGP from ClinVar; IAGP from ClinVar PMID:25741868; IAGP from ClinVar PMID:28492532
- SEC24D (SEC24 homolog D, COPII component): IAGP from ClinVar; IAGP from ClinVar PMID:16199547; IAGP from ClinVar PMID:28492532
- VPS13D: IAGP from ClinVar; IAGP from ClinVar PMID:24776741; IAGP from ClinVar PMID:25741868; 2 more
- IDH2: IAGP from ClinVar; IAGP from ClinVar PMID:20171147; IAGP from ClinVar PMID:28492532
- TMEM138: IAGP from ClinVar; IAGP from ClinVar PMID:25741868
- GBE1: IAGP from ClinVar; IAGP from ClinVar PMID:14755501; IAGP from ClinVar PMID:25741868; 1 more
- UMOD: IAGP from ClinVar; IAGP from ClinVar PMID:16883323; IAGP from ClinVar PMID:25741868; 1 more
- KRT16 (keratin 16): IAGP from ClinVar; IAGP from ClinVar PMID:28492532
- IMPG2 (interphotoreceptor matrix proteoglycan 2): IAGP from ClinVar; IAGP from ClinVar PMID:28492532
- WASHC5: IAGP from ClinVar; IAGP from ClinVar PMID:28492532; IAGP from ClinVar PMID:31814071
- ADNP: IAGP from ClinVar; IAGP from ClinVar PMID:24531329; IAGP from ClinVar PMID:25741868; 2 more
- WNT4: IAGP from ClinVar; IAGP from ClinVar PMID:25741868; IAGP from ClinVar PMID:28492532
- PNPLA1: IAGP from ClinVar; IAGP from ClinVar PMID:28492532
- WFS1: IAGP from ClinVar; IAGP from ClinVar PMID:10521293; IAGP from ClinVar PMID:11295831; 10 more
- NOTCH2: IAGP from ClinVar; IAGP from ClinVar PMID:22209762; IAGP from ClinVar PMID:25741868; 1 more
- OGDHL: IAGP from ClinVar; IAGP from ClinVar PMID:25741868; IAGP from ClinVar PMID:28097321; 1 more
- NEFH: IAGP from ClinVar; IAGP from ClinVar PMID:17576681; IAGP from ClinVar PMID:23056405; 3 more
- TGM5: IAGP from ClinVar; IAGP from ClinVar PMID:25741868
- CARS2: IAGP from ClinVar; IAGP from ClinVar PMID:25741868; IAGP from ClinVar PMID:28492532
- PDE2A: IAGP from ClinVar; IAGP from ClinVar PMID:25741868; IAGP from ClinVar PMID:28492532
- CACNA2D2: IAGP from ClinVar; IAGP from ClinVar PMID:25741868; IAGP from ClinVar PMID:28492532
- YY1 (YY1 transcription factor): IAGP from ClinVar; IAGP from ClinVar PMID:28575647
- AP1S1: IAGP from ClinVar; IAGP from ClinVar PMID:16199547
- GHRHR: IAGP from ClinVar; IAGP from ClinVar PMID:25741868
- NEXMIF: IAGP from ClinVar; IAGP from ClinVar PMID:25741868; IAGP from ClinVar PMID:28492532
- FREM1: IAGP from ClinVar; IAGP from ClinVar PMID:21507892; IAGP from ClinVar PMID:25741868; 1 more
- MEF2C: IAGP from ClinVar; IAGP from ClinVar PMID:22498567; IAGP from ClinVar PMID:25741868; 1 more
- TMC6: IAGP from ClinVar; IAGP from ClinVar PMID:28492532
- PRPF8: IAGP from ClinVar; IAGP from ClinVar PMID:19344873; IAGP from ClinVar PMID:28492532
- FGD4 (FYVE, RhoGEF and PH domain containing 4): IAGP from ClinVar; IAGP from ClinVar PMID:25741868; IAGP from ClinVar PMID:28492532
- TUBG1: IAGP from ClinVar; IAGP from ClinVar PMID:28492532
- RRAS2: IAGP from ClinVar; IAGP from ClinVar PMID:28492532
- GATA6: IAGP from ClinVar; IAGP from ClinVar PMID:25741868; IAGP from ClinVar PMID:28492532
- STXBP2: IAGP from ClinVar; IAGP from ClinVar PMID:25741868; IAGP from ClinVar PMID:28492532
- CASP8: IAGP from ClinVar; IAGP from ClinVar PMID:28492532
- SLC30A10: IAGP from ClinVar; IAGP from ClinVar PMID:28492532
- DST (dystonin): IAGP from ClinVar; IAGP from ClinVar PMID:17576681; IAGP from ClinVar PMID:17849487; 5 more
- NADSYN1: IAGP from ClinVar; IAGP from ClinVar PMID:25741868
- IGF1R: IAGP from ClinVar; IAGP from ClinVar PMID:14657428; IAGP from ClinVar PMID:21204214; 2 more
- NRAP: IAGP from ClinVar; IAGP from ClinVar PMID:25741868
- MBTPS2 (membrane bound transcription factor peptidase, site 2): IAGP from ClinVar; IAGP from ClinVar PMID:25741868; IAGP from ClinVar PMID:28492532
- ROR2: IAGP from ClinVar; IAGP from ClinVar PMID:18252861; IAGP from ClinVar PMID:25741868; 1 more
- RPGRIP1: IAGP from ClinVar; IAGP from ClinVar PMID:25741868; IAGP from ClinVar PMID:28492532
- NKX2-6: IAGP from ClinVar; IAGP from ClinVar PMID:25741868
- TPP1: IAGP from ClinVar; IAGP from ClinVar PMID:10330339; IAGP from ClinVar PMID:19038966; 4 more
- AVP: IAGP from ClinVar; IAGP from ClinVar PMID:10677561; IAGP from ClinVar PMID:19129716; 1 more
- AGO2: IAGP from ClinVar; IAGP from ClinVar PMID:25741868; IAGP from ClinVar PMID:33199684
- DDC: IAGP from ClinVar; IAGP from ClinVar PMID:15079002; IAGP from ClinVar PMID:17533144; 3 more
- GRIN2B: IAGP from ClinVar; IAGP from ClinVar PMID:12738960; IAGP from ClinVar PMID:18414213; 8 more
- TAP1: IAGP from ClinVar; IAGP from ClinVar PMID:25741868
- L1CAM (L1 cell adhesion molecule): IAGP from ClinVar; IAGP from ClinVar PMID:10797421; IAGP from ClinVar PMID:11222639; 8 more
- FAS: IAGP from ClinVar; IAGP from ClinVar PMID:21490157; IAGP from ClinVar PMID:25741868; 1 more
- KRT9: IAGP from ClinVar; IAGP from ClinVar PMID:22262370; IAGP from ClinVar PMID:25741868; 1 more
- HFE: IAGP from ClinVar; IAGP from ClinVar PMID:28492532
- FMR1: IAGP from ClinVar; IAGP from ClinVar PMID:10448821; IAGP from ClinVar PMID:24448548; 3 more
- GYS2: IAGP from ClinVar; IAGP from ClinVar PMID:25741868; IAGP from ClinVar PMID:28492532
- MEGF10: IAGP from ClinVar; IAGP from ClinVar PMID:25741868; IAGP from ClinVar PMID:28492532
- OGT (O-linked N-acetylglucosamine (GlcNAc) transferase): IAGP from ClinVar; IAGP from ClinVar PMID:12724313; IAGP from ClinVar PMID:25741868; 1 more
- DNAJC12: IAGP from ClinVar; IAGP from ClinVar PMID:28492532
- NEB: IAGP from ClinVar; IAGP from ClinVar PMID:24033266; IAGP from ClinVar PMID:25741868; 2 more
- DSG1: IAGP from ClinVar; IAGP from ClinVar PMID:25741868; IAGP from ClinVar PMID:28492532
- STX11: IAGP from ClinVar; IAGP from ClinVar PMID:28492532
- CARD14 (caspase recruitment domain family member 14): IAGP from ClinVar; IAGP from ClinVar PMID:25741868; IAGP from ClinVar PMID:28492532
- OTUD5 (OTU deubiquitinase 5): IAGP from ClinVar; IAGP from ClinVar PMID:25741868
